M1 macrophage, Lung
Homo sapiens, CellMarker 2.0

Cell Ontology: CL:0000863
Papers: The M1 form of tumor-associated macrophages in non-small cell lung cancer is positively associated with survival time. BMC cancer 2010 (PMID 20338029) | Tumor-cell co-culture induced alternative activation of macrophages is modulated by interferons in vitro. Journal of interferon & cytokine research : the official journal of the 2012 (PMID 22280057) | Prognostic value of macrophage polarization markers in epithelial neoplasms and melanoma. A systematic review and meta-analysis. Modern pathology : an official journal of the United States and Canadian Academy 2020 (PMID 32291396) | USP7 targeting modulates anti-tumor immune response by reprogramming Tumor-associated Macrophages in Lung Cancer. Theranostics 2020 (PMID 32802195) | Function of Macrophages in Disease: Current Understanding on Molecular Mechanisms. Frontiers in immunology 2021 (PMID 33763066) | Converged Rab37/IL-6 trafficking and STAT3/PD-1 transcription axes elicit an immunosuppressive lung tumor microenvironment. Theranostics 2021 (PMID 34093869)
Tissue: Lung
Condition: normal

Marker genes (12):
- CD86 (CD86 molecule): experiment (PMID 32802195); review (PMID 33763066)
- HLADR: experiment (PMID 32291396)
- ITGAM (integrin subunit alpha M): experiment (PMID 32802195)
- F4: experiment (PMID 32802195)
- TLR4 (toll like receptor 4): review (PMID 33763066)
- CD80 (CD80 molecule): review (PMID 33763066)
- CD68 (CD68 molecule): experiment (PMID 20338029)
- F80: experiment (PMID 32802195)
- NOS2 (nitric oxide synthase 2): experiment (PMID 34093869)
- CXCL10 (C-X-C motif chemokine ligand 10): experiment (PMID 22280057)
- IL-12: experiment (PMID 34093869)
- HLA-DR: experiment (PMID 20338029)
